Subfertility
Homo sapiens, Enrichr library DisGeNET

Set type: genes associated with a disease
Resource: https://www.disgenet.org

Genes (37):
- SYCP3 (synaptonemal complex protein 3)
- DEFB126 (defensin beta 126)
- MPL (MPL proto-oncogene, thrombopoietin receptor)
- KISS1 (KiSS-1 metastasis suppressor)
- HELQ (helicase, POLQ like)
- TTC19 (tetratricopeptide repeat domain 19)
- MIR486-1 (microRNA 486-1)
- LEPR (leptin receptor)
- OXT (oxytocin/neurophysin I prepropeptide)
- IL1B (interleukin 1 beta)
- AR (androgen receptor)
- ZNF214 (zinc finger protein 214)
- HLA-G (major histocompatibility complex, class I, G)
- PTGER2 (prostaglandin E receptor 2)
- MTHFR (methylenetetrahydrofolate reductase)
- CHTF18 (chromosome transmission fidelity factor 18)
- MMP9 (matrix metallopeptidase 9)
- ZNF215 (zinc finger protein 215)
- TEKT4 (tektin 4)
- KLF9 (KLF transcription factor 9)
- CXCR5 (C-X-C motif chemokine receptor 5)
- KDM5D (lysine demethylase 5D)
- IL1A (interleukin 1 alpha)
- POLG (DNA polymerase gamma, catalytic subunit)
- BRDT (bromodomain testis associated)
- TACR3 (tachykinin receptor 3)
- BRD2 (bromodomain containing 2)
- BMP15 (bone morphogenetic protein 15)
- KL (klotho)
- CD14 (CD14 molecule)
- FSHR (follicle stimulating hormone receptor)
- LHCGR (luteinizing hormone/choriogonadotropin receptor)
- IL1RN (interleukin 1 receptor antagonist)
- MIR483 (microRNA 483)
- CFTR (CF transmembrane conductance regulator)
- CD44 (CD44 molecule (IN blood group))
- EHMT2 (euchromatic histone lysine methyltransferase 2)
